Organism: Rattus norvegicus
Source: miEAA, miRTarBase mature

microRNAs (1):
- rno-miR-17-5p

microRNA set: Golga2
